# olfactory bulb

Organism: Mus musculus
Source: Enrichr library Mouse Gene Atlas
Set type: genes expressed above or below average in a tissue or tissue sample
Resource: http://biogps.org/downloads/

Genes (412):
Kalrn, Slc25a23, Taok2, Ablim3, Syt10, Apold1, Pbx3, Ccdc88a, Adgrb1, Gnai1, 5330430C04Rik, 2610317O13Rik, Ipcef1, Rab11fip4, 6430548M08Rik, Ccsap, Fstl5, Trim9, Zmat4, Znrf1, Pip5k1c, LOC100504417, Nrxn3, Rasa2, Rasl10b,
Hdac5, Grm8, Ip6k1, Ankrd6, Actl6b, Dab1, Csrnp3, Sall1, Dcx, Map2, Kank3, Ncdn, Dlgap4, 9430012M22Rik, Syt1, Cdk5r1, C230057M02Rik, Il1rapl1, Arhgef17, Sp8, Cpne6, Arpp21, Zfp804a, Arf3, Unc13a,
Cttnbp2, 4833412C15Rik, Lhfpl3, Dennd6b, Insyn2a, Kcnip1, Chd3, Pcdh20, Sox11, Sbf2, Fam184a, Cckbr, 2810455O05Rik, Nicol1, Purb, Hdac9, Kcnc1, Dlx1, Plxna3, Dnajc5, S100a5, Mirlet7b, Phldb1, Fjx1, Crmp1,
Ncor2, Podxl2, 6430597G12RIK, Ctnnbip1, 2900046L07Rik, Ttyh1, Dync1i1, Susd4, Kcnh5, Rtl6, Eml5, Tia1, Grm1, Crhr1, Adra1a, AI605517, Napb, 9030205G03Rik, Clec16a, Crh, Csdc2, Ppargc1a, Pcdhgc4, Dlx6os2, Frzb,
Klf12, Gdpd5, A730073F16RIK, Sez6, Cdh10, E130114P18Rik, Kcnq2, Snupn, Fam171b, Nol4, Matcap1, 2610011E03Rik, Synpr, Rtn4, Ppp1cc, Plekha1, AI854517, Syn1, Dzip3, Cdhr1, Sema6a, Cx3cl1, Ptprt, Ppp2r1a, Ms4a15,
Elmo2, Nxph1, Trpc4, Ckb, Gnl1, Mir9-2hg, Grm2, Stxbp6, Mapk1, Dot1l, 5830426K05Rik, Dlg3, 5930422O12Rik, Shisal1, Dscam, Celf1, Nlgn2, Atp1b1, 5930409G06Rik, Cux2, 6430553K19Rik, 2900079G21Rik, Kcnf1, Gpr162, Acvr1,
Gucy1b1, Map3k10, Grip1, Crtac1, Dpf1, Adarb1, 2900042E19Rik, Celf3, Lemd1, Srrm4os, 2600002B07Rik, Adcy8, Pcbp3, Prokr2, Omp, Baalc, Zfp385b, Gpatch8, Cdh4, Sarm1, Pcp4l1, Ankrd29, Brinp2, Stxbp1, Nrip3,
Dclk2, Pianp, Elavl3, Cntnap4, Garem1, Cdh22, Stox2, Sv2a, Cpa6, Otop2, Ncan, Ppp1r12b, Dscaml1, Ap3b2, Hes5, Mmd2, Gria1, Chsy3, Strbp, Robo2, Ipo13, Gprc5b, Epha5, Ube2ql1, 2900027M19Rik,
AW047730, 2310039F13Rik, 9130022E09, Slc6a11, Meis2, Nalf1, 6430514K02Rik, Lrrc7, Slc4a10, Dnajc6, Rab3b, Mcf2l, Anp32a, Btbd2, Dep1, Trio, Dusp8, Ajap1, Vash1, Dlgap1, Cacng5, Kcnab3, Lgr6, Cacng7, Hivep2,
Ptgds, Zfp523, 2900073C17Rik, Ldhb, Kcnj3, Rasgrp1, Stoml3, Fam163b, Eno2, Prkca, Ppm1e, Ppfia2, Spire1, Gprin1, Sall3, Gng4, Cspg5, Tshz1, Gpsm1, Ildr2, Srrm4, Per1, Sec14l1, Asxl3, Srrm3,
Rap1gds1, Iglon5, Cpne4, Fam181b, Scube1, Gabrb3, Cit, Cask, Rasgef1c, Slc1a3, Gm13889, Npas4, Htr1f, Pbx1, Crebzf, Vamp2, Cacna1g, Dlx6os1, Arhgef9, Grik5, Pitpnm3, Ano4, Ypel4, Atp1a3, Calb2,
Snap91, Amigo1, Inpp5j, Hdac4, Dclk1, Dnajb5, Dock3, Syt6, Lancl3, Cacnb3, Grin1, Rims4, Celf2, Kcnd3, Vipr2, Scrt1, Snrnp70, Rasa1, Smarcd1, Scamp5, Tamalin, Kcnj4, Pcdh10, Masp1, Myo16,
Grip2, Rfng, 8030425K09Rik, Sipa1l1, Ptpro, Atcay, 5031415H12Rik, Tiam2, Cacna1d, Slc32a1, Kcnh3, Gria2, Rragd, Sybu, Lgr5, Fgf12, Disp3, Tmod3, Palm, Sema6b, Zdhhc1, Dlx2, Clcn4, R3hdm1, Apc,
Zfp316, Slc29a2, BC030308, Arrb1, 2900005I04Rik, Dpp10, Usp46, Cpne7, Rasl11b, Ube2e3, Pde4a, 9530019H20Rik, Nos1, Adarb2, Cplx1, C77097, 2700029L08Rik, C1qtnf4, Dlx1as, 9430019C24Rik, Ntng1, Fam234b, Mpp2, Nav1, Ampd2,
Rprml, Mir670hg, Zcchc14, Plcxd2, Tnik, Atxn7l2, Igfbpl1, Pfkp, Serpini1, Mapk4, Nxph4, Myo9b, Zfp462, Slc35f4, Nrsn1, Prickle1, Nav2, Plppr5, Lrtm2, Spred2, Fam163a, Nova2, Kif2a, Gad1, Slc8a3,
Krt42, Icam5, Stac2, Adgrl1, Zdhhc8, Lrrc4b, B930068K11Rik, Iqsec3, Usp49, Nrxn2, Ntrk2, Arx, Irf2bpl, Fabp7, Slc39a2, Pdzd2, Stx1b, Ednrb, Clvs2, A930035E12RIK, Gabra5, Gm14204, Galntl6, Tmem163, Bcan,
Abl2, Sp7, Kirrel3, Doc2g, Adcyap1r1, Pacsin1, Insyn2b, Bag5, Dnajc27, Zfr2, Auts2, Lbhd2
